Organism: Homo sapiens
Source: Harmonizome dataset HMDB Metabolites of Enzymes
Set type: metabolite
Association: protein-metabolite associations by manual literature curation
Measurement: association by literature curation

Genes (39):
PIGS, PIGA, B3GALT5, GBA2, PIGW, B3GNT5, GBGT1, GM2A, PIGF, PIGU, GPAA1, PIGQ, PIGT, NPC2, CD1B, PIGM, LBP, PIGB, PIGH, PIGL, PLEKHA8, PIGO, CD1E, CD1C, PIGZ,
PIGY, PIGK, PIGP, CD1A, PIGV, PIGC, GLTP, PLEKHA8P1, PIGN, PIGG, CD1D, GLTPD2, PIGX, CPTP

Gene set: Ganglioside GT2 (d18:0/14:0)
Link: http://www.hmdb.ca/metabolites/HMDB12023
